gga-miR-1599
Gallus gallus, miRDB v6.0

Method: targets predicted by MirTarget, scored from 50 to 100; a score above 80 is most likely real

Predicted targets, score 80 to 90 (49):
CATSPER4, RXRA, MYZAP, PTGS2, CA7, VSTM2A, GOLGB1, XKR6, GTPBP1, HEY2, CSNK1G1, SLC7A5, GCC1, FRZB, FBXO45, SPRY4, RASD2, MTSS1L, SLC35D2, NTRK2, PRR35, MHCY2B1, STAT1, GABRG2, WDR62,
STBD1, KITLG, ADAMTS1, PRDM1, SLF2, OPRD1, TBC1D22B, JAZF1, RNF20, ARID4A, IL1RAP, ABCC6, TMEM139, TFDP2, CPEB1, NDUFB8, NVL, TLK1, TMEM121L, FBXO7, FTL, HNF1B, TRABD2B, POU2F1

Predicted targets, score 90 to 100 (18):
- GPSM2 (G protein signaling modulator 2)
- NUP50 (nucleoporin 50)
- MHCY2B2 (major histocompatibility complex Y, class II beta 2)
- STK11IP (serine/threonine kinase 11 interacting protein)
- MAP3K9 (mitogen-activated protein kinase kinase kinase 9)
- SUPT20H (SPT20 homolog, SAGA complex component)
- SH2D3C (SH2 domain containing 3C)
- FBXO42 (F-box protein 42)
- LSM7 (LSM7 homolog, U6 small nuclear RNA and mRNA degradation associated)
- VASH1 (vasohibin 1)
- GAS7 (growth arrest specific 7)
- KALRN (kalirin RhoGEF kinase)
- NTRK3 (neurotrophic receptor tyrosine kinase 3)
- SEC14L1 (SEC14 like lipid binding 1)
- SOGA1 (suppressor of glucose, autophagy associated 1)
- KLHL35 (kelch like family member 35)
- RBPJL (recombination signal binding protein for immunoglobulin kappa J region like)
- ACVR2A (activin A receptor type 2A)

Transcript models since retired from RefSeq, score 80 or more (21):
XM_015279212, XM_015297029, XM_015290364, XM_015279946, XM_015280252, XM_004942746, XM_015286157, XM_015283517, XM_015295215, XM_015279211, XM_015290365, XM_015289392, XM_015289656, XM_015297716, XM_015280605, XM_015279208, XM_015283516, XM_015302131, XM_015295220, XM_015291982, XM_015280251
